TRIM22 (tripartite motif containing 22) (part 1 of 3)
Homo sapiens, TFLink, small- and large-scale evidence

Targets (8884):
RARS1 STPG2 FAM50B ZFP69B CNOT9 ELAC1 PPIB IL12B CENPN NEK9 ELAC2 FAAP24 ZNF248 PMAIP1 VEZF1 MPC2 VSTM2L KIAA0586 EPB41L4B GALNT4 ATP6V1E2 DGCR8 TNFSF13 MORN5 CDK12
PRDM8 SNX19 R3HCC1 HEYL CRK NCKAP1 KLF10 FSAF1 SOX6 NRN1 LY6G5C POLM TNR SUSD3 PAOX CCDC191 ACAD10 PRSS27 PSMC4 TYW5 PLCD3 KIAA1614 TMEM259 MAP3K8 FKBP7
MOB3A FSIP1 MYL6B CENPS ARL2BP CSMD1 CTHRC1 COP1 IL10RB NCALD CNNM3 POMK TSC22D2 LSM14B ATAD2 CDK16 KPNA3 TECPR2 MITD1 ATP23 NMI VPS4B WNK1 TRIAP1 MIS18BP1
GDF5 PIP4K2B KCNMB4 SOCS3 ANKRA2 NUP43 TNK2 MKNK2 SRF PARP2 ZFAND3 EPB41L5 UBE2D2 ATP2B1 NDUFB9 STOML2 C11orf68 GNAZ SLC35A3 FAM229B PDLIM2 LYSMD3 SNX10 TRAJ35 LAMC2
ZNF790 SRP9 VARS1 PDLIM7 FAM227A NCBP2L AFG2B AGRN KRI1 CROT DPM1 AXDND1 SNAP29 ZNF511-PRAP1 RPUSD4 MEX3A PXMP4 METTL18 GASK1B BPTF FBXL17 MYO1D LNP1 EEF1AKMT2 DDX21
ZNF621 TMEM106C CLEC12B TONSL FASTKD3 PTGR1 CEMIP2 IQCH ADD3 MAP6D1 ZNF613 TMEM69 KLHDC10 RETREG3 SEC14L1 LETM2 CEP97 ARF1 DCAF5 CEP43 GYG1 RICTOR MAP4K2 SMC3 TRBJ2-2
M6PR GABPB2 NR2C2 FMR1 TNKS TIMM13 SH3BP5 TRA2A CTNNBIP1 RAB28 AXIN1 ATP7B ALKBH2 DNASE1L3 SPAG9 CABLES1 DPY30 IFT52 PRRC2A EEF1B2 PGGT1B RPF1 N4BP1 TRMT1 CFAP68
DNAJB13 RGS5 ZSCAN31 ARHGEF17 GPR180 NCAPH2 PXN YIPF6 RAB26 HMGXB4 ZGRF1 PPP1R15B SAMD14 ACTR3 TMEM147 INTS4 GSTCD ZFAND2A TDRD7 DYNC2H1 REEP4 TRIM14 RCOR1 NKAIN1 BCL9L
LSR MAN2A1 MESD SPEN TRIM13 CENPF RAB12 SYVN1 TAMALIN H2AC11 RAD9A SNX21 BECN1 KHNYN SH3BGRL PPARA DPP3 AGFG1 NOS3 TBC1D2B MBD4 ARMCX4 DNLZ NUCB1 PCBP4
MED13 C14orf93 NEK5 ATP6V0D1 IDE PPTC7 CD300LB SERPINE1 TSC2 IL4I1 TBX10 PCIF1 ZFPL1 RPL18 DEPTOR RAD51AP1 RPL17 EIF2B4 KAZALD1 LRRC4C CD300A INTS15 RPN1 BHLHE22 ZNF48
MPND PHRF1 PER2 DDIT4 SLCO2B1 EPRS1 SRSF8 ROBO3 BOLA1 PCMTD2 MORC2 TSLIG1 LMO2 MYO15B HIPK1 SHROOM1 DIO1 COL9A2 CDK20 ZNF514 DLX2 DNAH2 FCSK FGF8 MTIF3
TM9SF4 XYLT1 IGF2 TMEM258 DOK2 MICOS13 PLA2G4D GBP4 CDK4 ZSWIM9 GPR160 SMIM15 NPAT ZNF324 UNC79 RSPH14 TAP2 TTC9 TOB1 POLR1D CASP9 UPP1 TSPAN17 ZFTRAF1 UBAP2
PDIA6 PXYLP1 KRCC1 ANKRD16 NDOR1 CDCA5 PLEKHA3 NOL7 TUBB4B VPS8 FMNL3 MGRN1 DENND2D ARMC5 ADAMTS3 SPPL2B LIMA1 SELENOW AHSA2P PARM1 KCNIP3 EPHB1 AQR KRAS FANCL
PGLS BAG1 CFAP54 PHF21A ZDHHC3 ZBTB40 GAS2 ABL1 CABP1 HDDC3 SNX13 SYT7 COG4 ZKSCAN1 KRABD2 USF1 SNRNP70 VMA12 RPEL1 ACTN3 MTG1 TAF5 BTBD1 MCUB ERGIC1
CHIC2 BCKDHA DPYSL3 ANGPTL4 ABCC3 CD300LG EIF4G2 PPARGC1B CALHM2 PLXNA1 CHCHD4 TP53BP1 RETREG2 GXYLT1 PARP4 LNX1 RNASE11 SLC71A2 CCDC59 BRCC3 KCMF1 SNRPA1 TBCC ELF1 SMIM7
ABHD16A AGO3 BRI3 KLHL5 COL1A1 SPATS2 INO80E ANKH BOD1L1 EGLN3 UFM1 DSCC1 SELPLG MAP3K7 ARHGAP21 TARS1 ESRRA CDC25A ANKRD54 ADNP SOST PNMT HMGA1 KIF2A VPS50
BICRAL IPO4 MAN1A2 IGF1 NES ZKSCAN2 ATP5MF-PTCD1 RAB11FIP3 INAFM2 H2AC4 CD6 RGS16 PACS2 KIAA1958 HDAC1 H2BC5 SART1 MAN1A1 PCTP ORC2 BBOF1 LRRC46 CDC6 POLR3B ZFP1
AP1G1 ZNF665 TSPOAP1 TMEM170A MKS1 ABCA2 PDZD9 CCNH DAPP1 SLBP FLVCR1 OASL PIK3C2B PLPP5 ZNF319 RAP2A SMG5 ZNF440 KATNB1 HACD4 NRDE2 SEMA3A TGDS GPKOW KDM7A
DCUN1D4 TMTC4 IL17REL PLEC DYRK1B DLG5 DIP2B MUCL1 PIGF STX1B GIPC2 EDN1 AJAP1 CABLES2 FARSB TMEM41B FOXS1 ZNF442 ADCYAP1R1 CCNJL AGMAT LYRM4 OCIAD2 ATP6V1D SENP3-EIF4A1
SECISBP2L ZCWPW1 NLN HADH IL18R1 PITPNM3 MTHFD1L SDC1 NOB1 POP5 ZHX1-C8orf76 SLC25A12 PCDH8 RBM33 ROCK1 MARK2 MRGBP UBE3D RXFP3 ALG10 BCL2 VPS28 RAC3 POLN SMARCA4
ATXN7 CHD8 EPHA6 ANKRD13B PM20D2 LRRC1 ZNF513 HCFC2 OGDHL CFAP97 SPAG7 MINK1 ZNF518A UBQLN4 RDH5 CLK1 H2BC4 ODAPH ADAT3 CIB1 LPIN3 CPQ CENPL FBXW4 SNX11
TNS2 ZNF70 RPS24 ZNF799 ADGRE5 MED4 TNFRSF10A MMADHC SLCO5A1 EPHB3 CRBN MON1A PCDHGA12 SAP30 PANK2 B4GAT1 TSFM RASSF5 SPAST TIMM44 NDUFA6 RAP2B SUV39H1 COPS5 KCTD20
LMNB1 CNR2 MRPS21 TAF3 TRBV14 EIF2D CDV3 BCAS3 KRT10-AS1 ARID2 DRC3 SRGN BMP2K SRSF2 SERBP1 TRAK1 ZNF605 EFTUD2 RPL11 TOX4 THAP7 ADI1 TRBJ2-5 GFM1 AP3B1
TMEM39A PSMD7 CCNT1 ABHD5 COQ8B USHBP1 AGL NIP7 ICA1L GNG2 SGCE RHOT1 ZNF165 RBM25 TXNDC16 TNNT2 GANC RALB TRIM62 CDK11B NUS1 AASDH IER3 SLC16A1 C11orf98
NR4A2 BHLHA9 DOC2A NDUFV3 DEPDC4 ECPAS BCAT2 CYB5R3 WDR82 RPL19 NIT1 ZFAND4 DPH3 GLRA2 UBE2E1 SPECC1L COPS7B SGK3 TSNAXIP1 TRGV1 ZNF37A ITGA7 KCNF1 RSPH1 ISG20L2
ADAM22 JAK2 EFNA3 AGPS MRPS15 TIMM8B ZNF771 TMX1 ZNF84 TTLL5 RNF26 KCTD9 PCNA FAM76A PRRG2 ACER3 RAC1 GM2A CYP1B1 BLCAP DGAT1 COL16A1 ZNF367 OSGIN1 ENTR1
RXRA CBLL1 MROH1 TBC1D1 MCM4 BCCIP PIK3CD TSG101 PADI2 PEMT CREBRF ENPP4 TMEM43 SLC36A3 PAAF1 KCTD5 ZNFX1 NF2 EDRF1 LRRC41 L3HYPDH C5AR1 SPOCK1 TIMCC ZNF470
ANTXR2 CTSC RUSC1 MET SNX20 GPER1 MCM2 THAP1 ACYP1 MORN1 PRKAA1 ANKRD9 PTCD1 NUDCD3 POFUT4 GTF2I CLEC17A IFT74 ZNF22 NYAP1 MRPL9 TBKBP1 CHSY1 FBXO36 RAB23
TRAJ44 TVP23B BDP1 VPS16 ZSCAN30 EIF1 SDC3 MRPL13 CNTROB RPL6 IRF5 STX10 HMGN5 PRR11 ISG20 SIRT6 FERMT2 DCP1B TRAV8-3 ARIH2 ANP32B ZFTA CHMP7 APTX SLC36A4
SNRNP200 HLX DUSP18 PPP1R12C SHB MED29 PGAP2 TSHZ1 MYT1L UGGT1 C1QBP B3GAT3 RILP TRAJ32 RASGRP2 ZFHX3 TRMT61A ATG4A ZSWIM7 ZNF829 COX7C MTFR2 BMAL2 TP53BP2 ANXA4
BICDL1 PRND LBHD1 THSD8 HDAC5 BLMH ADAM15 ATP5MC3 SRSF4 NDUFA11 C19orf12 KMT2A DIPK2B MTCH1 PCBP3 NPHP1 GET3 BCKDK SKIC3 SLC39A9 ARHGDIA PCDHB8 PPP2R2D MTHFD1 PNO1
KIFC1 SMYD5 NDUFA1 MGAT2 PRPF39 MED22 HLCS ESYT2 UBQLN1 TM7SF2 BAHCC1 PCP4 CASP6 ENO3 LYSET PTK7 XPO1 PPM1M ARL2 TNFRSF17 AGBL3 AATF CREB3L1 BIVM VRK3
RAB30 ARV1 AUH RASSF7 ADAMTSL5 TTLL1 TUBA4A CCDC97 PPP4C TRMT2A SPRING CKAP5 NOXA1 GRAMD1C CHIT1 CYP7B1 ARID1B TFDP2 HPS5 IKBKB RPS23 DNAAF10 PTMA ANKRD31 BCS1L
SNX27 PDLIM4 TRAJ12 MOK FXYD3 DOCK8 ZNF623 SLC38A2 ANKRD13C-DT LYPLA2 PRKAB2 ZNF362 CLDN16 ACTR3B NMT1 SNX15 CD19 FECH ZFYVE26 PIP5KL1 ETFRF1 NCSTN BMP1 UCK1 ZNF862
NCOR2 MMP15 C3orf80 GRAMD1A FARS2 RNF185 NAPRT GLUD2 COCH TRPC4AP RC3H1 NR2F2 ITGB2 ZC3H12D MTCL2 ACTL8 SACK1D BLOC1S5 ECHDC2 OR12D3 ZNF561 STAG2 PCBD2 MRPL16 CAPZA1
CHP1 ADAM10 ZNF256 TAF8 RCCD1 KDM1B GPR15LG STEAP1 IL17RC TOMM22 SAXO6 HERC5 HERC6 GPR137C DHX15 ELMO3 RFXAP PNPO SLC41A2 PRDM1 ZNF74 LY75 TEN1 ABCB8 DYNC2I1
IL4 RBM17 ITGB3BP ARHGAP26 PPM1D PTPN9 ASPH CCDC15 SNRPA ATXN1L MPLKIP KCNN2 TM9SF1 C19orf38 TRAP1 SPRYD3 CLOCK LAT2 TBC1D24 SLC12A9 GNPTAB CLASP1 RAB29 RPS10 ATP13A5
PTRHD1 RTKN RNF114 EMSY PACRGL PGM2L1 PRSS48 MKLN1 SYNGR4 SUFU TRIM7 SLC23A3 TEP1 KIF9 PSMG1 INTU LAIR1 PNPT1 EFNB1 CDT1 NOPCHAP1 NFKBIA SIRT1 TMCO4 TFCP2
ZNF268 ERI3 SANBR MTMR10 RAB32 NCOA4 MTTP DNAAF3 EIF2A CLSTN3 TRAF7 PCBP1 ZKSCAN7 SLC50A1 RASGRP3 MCEE ANKRD50 RAC2 ATP9B CALM2 UNC119 MATCAP2 RPL29 SCRN2 OCSTAMP
SPR TRAJ43 SLC35E2A NUDT9 MCL1 SEC62 APEH SLCO3A1 RAB11FIP2 MRPL12 RNF139 B4GALT5 TNFRSF14 ARHGAP17 WDR7 CCR5 MIPEP PCP4L1 UGGT2 ULBP2 TRAV10 MNT FARP1 STK10 GTF3C6
CYBRD1 PIP5K1C KDELR3 TFEB ASB5 TMEM44 RTN4IP1 TMSB10 C4orf36 PLCB1 AVPR2 TXLNA TRIM31 ESPNL PSMD3 INO80C CREBBP IL32 PURA LETMD1 POLG2 BRSK2 C4orf50 NOTUM SFI1
HPS6 TIGD5 LYRM2 GPR135 TRIM38 SLC25A35 TEX261 RHBDD1 ZNF343 PSMB8 ACSM1 SEC16A PBLD ZNF780A PPIL2 MIB2 LPCAT1 SHPK CEP152 PYGO2 CNPPD1 PRKCZ MROH8 IFFO1 HIC1
DNAAF19 RTL9 CC2D1A SUCLG2 BAK1 ZNF639 WASHC2C PES1 TAS1R1 RNF213 ZNF155 LAMTOR5 DEPDC5 NFS1 ASXL2 MCM3AP FKBP10 CNBP TNPO1 TSSC4 FBXO34 KCNQ2 SMPD2 RPS6KA3 SLC33A1
PIK3CB NXT1 GPR156 AQP11 KLK10 TMEM59 RPL12 RAB21 AK6 METTL5 ELOF1 SCARA5 NUP214 GRPR EIF2S1 ZNF569 NDUFV1 RSL1D1 MRPS10 FYTTD1 CHCHD5 TMC6 ELL3 CMSS1 FEN1
ALDH4A1 HNF4G MCM6 PARPBP LMAN2 ZNF185 AUP1 RSBN1 YTHDF1 INKA2 AMHR2 SH3GL1 YARS2 WAPL RASSF1 LYSMD1 PASK TPRN PFKFB4 HIF1AN KMT2D NCOA3 FTSJ3 TMC1 RBM7
TRAJ10 GMPS RASGRP4 DGKE FAM149B1 PIK3AP1 RNASEH1 THAP12 RPN2 RBM39 STIL C6orf120 ZNF3 ZNF512 RNASEK-C17orf49 TPRKB ZNF25 TMX4 SEPTIN7 LHPP SCAMP4 FRAT1 ARHGAP44 UROS TRAV39
G0S2 UEVLD ATOSB RFC3 CSK SNRPD1 DYNLT1 VPS45 TFB1M RAP1GDS1 CALCRL SKIDA1 RAB24 MBTPS1 SCP2 ALKBH3 ARL4A SLC35E3 CHST7 TBC1D10C NHS RALGDS NT5DC2 DNASE1 PIK3C3
LHX9 TPH2 TCERG1 ZNF496 DMWD TCOF1 SLC4A8 CABIN1 DRAM1 MPIG6B RPL10 ZC3H11A INTS12 PITPNM1 HNRNPA0 SLC30A6 UBE2Q2 SEPTIN2 C2orf68 GSR ACBD6 PLD3 CSGALNACT2 HGFAC TRGV2
RAB33B SRRM2 ABHD3 RFX3 EML4 KNTC1 TSNAX NEDD8-MDP1 PML SSH2 SERPINI1 SUPT4H1 MEOX1 PHTF1 CRABP2 MYO1G C16orf86 TMEM203 IREB2 TMEM201 CHMP2A SEC24B WDR43 ACP5 HADHA
CTDNEP1 ZNF350 RPL26L1 APIP CENPM H2AX ZNF480 CHAMP1 ARL8B BUB1B TYSND1 VPS13C NR3C1 FBXL2 STARD10 SDAD1 PPP1R26 ARMCX5 ZSCAN12 PHYKPL BBS10 MORC3 BRIX1 WDR89 CCDC177
RAPGEF6 MPP7 HPS4 GPN3 NDUFA2 FDXACB1 STEAP2 SLC30A5 SIN3A TTC34 CDC42BPB TTC5 TRAV40 HEPACAM2 ZNF385A TSHZ2 TACR1 GMCL1 TMEM121 TTC17 DHX16 TTL SCAI RPS3A SYCE3
SUMO2 PKD2 RHBDF1 DCXR AFG1L SAE1 IL1RAPL2 ACBD7 SLF2 MAPKAPK5 DUSP5 TRAV8-7 WNT2B TGFB1 USP22 BCL2L13 HESX1 C8orf76 ZNF436 ZNF624 TADA1 GAMT NUP188 UNC5CL TEX53
TOMM6 PSMD8 RBM43 CNTNAP1 AKT1 CFAP126 FAM162A RNF39 GTF2H4 ARMCX6 TXNDC11 DCLRE1B PPIL4 MEF2C CFAP96 TAX1BP3 SULT6B1 CNOT6L SMIM5 TSEN2 UBE3C ZFAND1 ANAPC16 PHAF1 ZCWPW2
PAQR7 PARP6 VWA7 ABCD2 UBE2D3 BTRC SLC29A1 OLFML3 STX7 TLR10 TBC1D8 TRAPPC6A STKLD1 TRAV36DV7 C1orf50 WAC AURKB BTBD9 TRPM7 CSTPP1 AREG RPIA NAF1 TSPAN6 PCYT2
BCO2 CAPG SRSF1 FAM133B SNTB2 MKRN2 PPCS RNPS1 DNAAF8 SPATC1 NFYB SIKE1 PDCD2L NFYA RAPGEFL1 UQCC2 TAFA3 GRM8 SCNM1 RGS3 SYS1 FAM91A1 AP2S1 C16orf54 TMCO1
PSMD9 UTP23 ZSCAN5A GALR2 CHST14 TPI1 GSPT1 TAB2 CISD3 INTS5 TXNDC17 C2CD3 TRBV29-1 TRABD CUL7 TSN WDR76 TRUB1 MUC13 SOS2 NRDC SLC25A13 RER1 CSTB ZNF529
BNIP2 ARPC4 ST6GAL1 MOGS LZIC STIM2 MLLT3 NUAK2 MRPS6 SLC25A16 SLC26A11 LRR1 TRIB2 NELFB CD74 RANGRF RABL2B ZNF692 PHIP AGTRAP BTD TIGD4 PPP1R3B ALG14 NFATC4
UBTF RGL2 MRPS11 HNF1B NRBF2 STAG1 C5orf22 CDK2AP1 SLC35F6 PIK3C2A SRSF11 ACIN1 MZB1 PEA15 DZIP3 METTL25 PTPN23 RPS20 DNAJC8 ZNF221 MMP23B MTERF4 ST8SIA1 UFL1 BOLA3
ROM1 NDUFS2 UVSSA DENND2A PRIMPOL FBXW5 LRRC25 KIF20A CES1 KSR1 TMEM120B VPS37D NUTF2 ZNF487 ST3GAL1 TBX6 SC5D ADAM11 SUCLA2 WBP4 CHCHD3 PTDSS2 GPR162 ANKRD40 LBH
CD79B CEP68 DCUN1D3 CPSF2 NOL8 PPFIA1 MYNN CHTF18 PPP3CA AP3S1 MARCHF9 TNFRSF11B C10orf90 LRATD1 SUV39H2 CASC3 MSH5 GTF2E1 ALDH1L1 KIF3A TCF7L1 ZNF521 ENDOG TACC3 MAPK14
CNPY4 ALYREF DAB1 REPS1 SPICE1 H6PD MMACHC FOXN3 NTN1 VPS25 ZNF609 STARD9 NDUFB6 MAGEF1 CD79A RAB11FIP5 ZNF222 MSH2 MYCBP2 USP7 HCCS OPRL1 EIF6 ANKAR PFN4
ZFYVE21 EFCAB11 TMPRSS4 SLAIN1 P2RY11 NUTM1 ORMDL2 ARHGAP1 EPB41L4A C12orf60 ZNF610 PAQR4 SAV1 PIWIL4 ADRA2A ANKS1A COL14A1 APOE PEX1 UBAP1L TESC VIPAS39 PPP1R16B FAM8A1 CGN
GABBR1 DNMT1 AP1S1 SMC4 PHF20L1 FLII RGP1 CASP10 USP19 DNAJC14 QRFP RASSF4 KRTDAP SSR3 KLHDC2 CEACAM5 EID3 WDR5B LENG8 CFAP144 CPO KIF21B AKAP3 STK24 SUCLG1
CDC20 TPCN2 ZNF622 ITM2C PGPEP1 NFKBIE COL27A1 DRC12 PMEL CUL4A TXNRD1 CA14 SLC6A15 FASN SYT11 NDUFA3 GSTO2 C6orf62 STAG3 SLC22A11 MARCHF10 DPH5 MTRF1L ZNF653 CD69
TMEM245 PPIG CLEC16A GCH1 C19orf47 CRLF2 KNSTRN SUPT6H PCDHGB5 ATP6V1B2 RRAGA GFI1 BEST1 ZNF608 PSMA4 POLL DCAF7 CEBPB MAP3K6 ZNF746 DPY19L3 PTK2 TRAJ34 TMEM33 ABI1
RWDD4 EFR3A BORA TMEM272 GAS1 GALNT7 SCNN1A ARL5A ZNF791 ALDH5A1 NPEPPS ATP13A2 METTL22 TMEM175 TOP1 B4GALT1 P3H2 GET4 YIPF7 CCDC137 PEX26 CDAN1 SLC39A8 GIGYF1 DHFR
CD8A CSTF2T RBM27 DENND3 HOXA6 INSRR ENDOV PSMD2 NKAIN2 FKBP5 MAGOH MICB TSLIG3B BOP1 MEAF6 SPATA1 PCGF2 CHMP1B EXOSC6 ELF4 TFAP4 ACACA SYT17 WDR62 NEIL1
ASPM RAB11A LRP4 INPP4B ARHGAP22 SATL1 CAPN15 HECTD1 METTL21A EEFSEC RAD17 NHERF2 MRPL39 ADARB2 POLD1 BLM C18orf54 VDAC1 C8G DECR1 PDS5A PROSER3 KCNQ5 MRPL49 THTPA
KICS2 PPID UBE2B KCNH4 PDSS2 TUBGCP6 GLIPR1 MICAL3 TMC7 DAAM2 ESCO2 ZNF646 MOV10L1 ACAD8 MTMR6 DDX23 RPRM OIP5 NDC80 RAB2A CALR MAFA DHX30 POMT2 GRIPAP1
ETV3 GEMIN4 ZNF770 SSX2IP ATL2 IGSF9B CAND1 AHSA1 ZDHHC6 HDAC4 C9orf72 HEATR1 CFAP57 HPCAL1 GPX4 KCNK7 COPS6 CCNJ BDH2 GABPA LTO1 KDM6A EBNA1BP2 SLC38A6 ECE1
SCRIB CNST DCUN1D5 MAP3K14 SH2B3 TENT2 NLE1 ACADVL PGRMC2 RNF151 LIN7B SHISA9 PLEKHG4 TRAM2 RPRD1A FNIP2 TRMT10A TGFBRAP1 PTPN18 CLINT1 RPS9 GTF2IRD1 TRIP4 UQCC5 TCF3
RAB14 HSPA2 MLXIP ZNF326 MDGA1 LAMTOR4 CHEK2 RRP9 CEBPD CARM1 UMODL1 SACK1G NSMCE4A APRT WDR18 CCND1 MICU2 ZBTB26 ELL SLC35E2B RWDD3 PLP1 FHIP2A ATL3 LTBP2
MT2A TRAJ6 NR6A1 RNF20 ZNF764 NOP10 BANK1 TMEM205 ORC4 YME1L1 GSTZ1 MRPL58 POLR2J3 SYN1 DNMT3A STEEP1 CYC1 FAM110A CHD9 TRAF3IP3 IMPG1 MYEOV RHOU UPF3A SARNP
DEGS1 GRAMD2B SLC11A2 DAGLB MTERF3 TNFRSF8 MKNK1 TRAJ23 PDK2 ELMOD2 RRAGB SEPTIN9 LBX2 CHDH ATP1B1 UBE2J1 PCDHGB7 CARD19 KIF18A HCST KRTCAP2 GCSH OXSR1 SMARCB1 CDIN1
TFIP11 HOXD12 WASF1 INSIG1 SSBP2 ZNF384 RBM34 RABGGTA KMT2C ITPKC RTN2 USP28 MRPL38 PPP2CB FASTK KAT6A NANS IPPK DDX59 SRRT CCL4 PSORS1C1 HECTD4 LYL1 C9orf85
THG1L SLC4A4 CCAR1 PSG8 DESI2 CEP112 KDM2A SCN3B ZNRD2 KLHL2 AADAT BAZ2A STX2 HES1 FAXDC2 TMEM87A SKIC8 IVD MOB3C SELENOP SPEF1 LRCH3 NANP COX20 AKAP8L
SEMA5B UQCRB RPL5 TOLLIP HPS1 TM2D2 CERCAM ASF1A RPLP2 ASXL1 CBX1 PXT1 ATIC TMEM219 DENND4B HSPA14 IRF2 BUD23 IFI30 TEDC1 KIAA1328 IGFBP2 ZNF747 TLN1 ZNF671
PDGFRB C1RL PTCD3 TEX2 TMEM60 CEP164 GPR35 CREB3L2 CIP2A TMEM25 CCDC175 MND1 ZBED3 C12orf43 CGB2 TMC4 EIF2B2 NEK11 TMEM273 PCDHGA1 TRNT1 IRF7 ZNF106 PKP3 PAFAH2
GKAP1 GFM2 CRLF3 SND1 TGFA DR1 ZBTB35 GPRASP1 RNF113A CSNK1G2 GOLGA5 LCP2 WDR83OS OST4 SYNPR SLC35D1 C15orf40 PTPMT1 TRGV4 OSBPL9 FNTB RPF2 TMA7 FRMD8 TCEANC2
SLC25A44 NSUN6 NICOL1 CORO1C ATP8B4 APPL1 RLIM HDAC7 ICMT EMC2 ZFYVE9 PLK4 PERP EAF2 FAM241B HOMER2 MRO GON4L ANKRD63 CYB561D1 FAAP20 ZNF341 XYLB CAPRIN2 ANXA2
NCDN GTPBP3 RSPRY1 IMMP1L EGLN2 ZNF416 GADD45GIP1 TMEM135 TUT1 RALGAPB ACTR5 ACBD4 SCN3A CDC34 TARBP2 FANCI PPP2R3B PPIL1 SLC25A48 MRPL1 C9orf40 SLFN5 KBTBD3 KCTD6 EDC3
TOM1 TATDN3 ZNF133 HCN1 H2AC25 DNAAF11 CAMKK1 VSIG10 ZNF713 TMEM234 MYOM1 SLF1 SAMTOR KLHL42 GFY ERCC4 CCDC85C PTAR1 POU2F3 ZNF174 BCLAF1 NRF1 IMPDH2 PAIP2 RPL31
ESF1 TBCCD1 SLC2A8 LTF TMEM200B TRADD TXLNB VSIG1 MERTK CBFB DRAP1 FOXRED1 DIAPH1 NUDC BST2 MRPL34 MAN2C1 DST DDX47 ODAD1 PAXBP1 HAUS3 SEC24A GNL1 ZFAT
ZNF35 TMEM114 ARIH1 FEM1B MAPKAPK3 SGSM3 TMED10 HSPA1B GZF1 PCDHB2 AP3M1 IPO7 MAD2L1 COMMD4 ASAP2 NDE1 LONP1 ADORA1 MCAT VIRMA SLC39A14 CAPN8 RING1 NR2C2AP CYREN
HCFC1 TMEM42 TLDC2 NVL FAT3 ZMYND10 THADA SGCA STK40 SYNJ1 NDUFA12 CCR1 OAT CCDC102A RERE TRIP10 UBE2W ZNF579 SGK1 AKAP11 PTPN2 SFR1 ATP2B4 PLEKHA7 RAMP1
BIRC3 POFUT1 RAB27A COX5A DYNLT4 UBA7 RPP40 ZNF304 PLEKHF1 SMCR8 JADE1 TMEM41A CTSO ALDOC ELP5 HIKESHI USP35 NSD3 RTEL1 FAM221A KLHL27 ATG4D TMEM50A ARFGAP2 RAB3GAP2
WASF2 PEX12 TEPSIN FANCC CAPN5 ARF5 IDH3B GLDC WDR36 LONP2 SKAP1 SNX29 ZDHHC23 CD276 TASP1 IRAK2 FTCDNL1 CRTC1 SMIM14 UBE2N CARF CHRNE LIX1L LGI4 PIGH
KLHL18 MRPS27 SLC16A3 USP16 SYS1-DBNDD2 PTGES3L NLRP12 MAPT STAM2 VPS33B RFWD3 TSLIG2 HOXC5 KRR1 PPP2R1B UBE2I MARK3 MINPP1 RAB3IL1 CFAP43 USPL1 LYN PRPF31 KCNE2 LRRC61
SSUH2 SGSM2 ASB2 AANAT CD4 TAF4 PRLR FCRLA P2RY8 NT5DC3 MORF4L1 STING1 BORCS7 EHD4 PPP1R9B ATE1 STAT1 TNNI2 RBM8A RNFT1 CIC ANO10 PPDPF GNA15 MBD2
ANO6 TTLL12 ZNF880 PTDSS1 SH2D2A SIRAL2 ZNF230 RCC1L H2AC12 HYOU1 TSPAN14 ZNF280C PRPF6 RPP21 GARNL3 HDLBP RNF32 SMCO4 INTS1 DCTPP1 EEA1 QSER1 DRC2 SH3BP5L TACO1
DOLK ZNF598 KPTN NUDT16L1 CTR9 SRFBP1 POLR3D TMEM79 PRR14 RMI2 TWSG1 CIAO2B TMEM53 BBS1 SPHK2 TKT ANAPC1 WASHC5 GTF3C3 ELOA OTULIN PPY GSN CCBE1 MCRS1
PTPN22 WDR59 GFOD2 NDUFV2 LNPEP BCL6B KIF23 TTC33 RPS7 ST13 TOMM7 PKN2 RTN4 MACO1 HMOX1 GOLT1B CLCN7 PCSK7 DYM ZNF507 HAPLN2 YEATS4 JMY NMUR1 SRSF9
IARS1 USP54 SNAPC4 AIPL1 NBPF1 NGDN FBXO28 PHPT1 CD58 NGLY1 ELAVL3 ZNF518B EXOSC3 STK33 NUP107 RPL36 CXCR3 MYO5A LASP1 CS NOS1AP NAT10 GOSR1 BSG C5orf63
HNRNPK XPO7 CYB5R1 ETFDH PDLIM5 FAM78B PCDHB9 KCND2 RIBC1 MYOZ1 CRY1 SLC25A29 SNAPIN MACROD1 SENP5 GAB1 ANAPC10 SSR1 SEPTIN6 COXFA4 TRBJ2-2P SIN3B ACTL10 ARPC1A NECAP2
ZNF891 PCDHB6 CSHL1 VMAC MAPRE2 TLCD1 RNF121 MMP24OS TPR HDAC10 SP110 PSMD11 PPARD IL15RA HSD17B10 SLC12A6 HAGHL DLL4 CEBPZ PHF2 MAGOHB MB NAA50 MRPS2 CRYBG3
CCDC25 TRAM1 ZNF584 DMAC2 PAXX SFMBT1 AP5M1 GRIN3B TRIB1 KLHL26 THYN1 ARHGAP40 SEC31A ZBED5 PIK3R2 MPP1 DCTN6 BTBD18 TTC23L DMAC2L SVIP RAPGEF1 STX6 NUDT1 DYRK1A
SAMD4A PIGP PTBP2 PTS SENP7 DCBLD2 RANBP3 ZNF490 C16orf95 SYT12 PYURF ZNF582 DLL1 SNX12 RAB37 ANAPC7 FAM117B INSL6 IFT20 AK9 CCDC90B PLLP PGBD2 RCBTB1 MFGE8
ATP5ME MRPL54 KDM3A KDSR CDK5R1 FGF13 CDC42SE1 CCDC110 PLEK XRCC2 AARS2 PCCB SRRM5 ABI2 ZNF557 NPM3 CPAMD8 CLTCL1 FAM227B SSNA1 BRWD3 IDH1 GATC FBXW9 TEC
TRAV8-4 PPT1 HK1 NUDT16 LMO4 QTMAN ARHGEF1 PPP1R14B APOO SYNRG DESI1 STK3 RIF1 KIAA0319 HABP4 GEMIN5 CCDC28A BATF3 FOXJ3 USP51 ASGR1 B4GALT6 IFI6 PPAN DCLRE1A
RNASE6 ZCCHC2 MIIP ZSCAN22 EVC FDX2 ZNF550 PSIP1 PLEKHB2 SKP1 ANKRD13A ZNF827 PIGG MSI2 SNAPC3 LIMD2 TREML2 WIPF1 CDC123 TSPAN4 ZNF142 MTMR4 TERF1 AKAP1 SLC26A2
LRRC8C CDK9 RNF14 COX5B TAGAP SMARCA2 ITK TECPR1 SNRPE TRDMT1 GTF2F1 IL6 THBS4 TSC22D3 GEMIN7 GGNBP2 SLC12A1 JARID2 HLA-DOA TYW3 UVRAG GSE1 LCN8 AIG1 TRMT61B
PWP1 ISOC1 TSTD3P CHRAC1 CHCT1 NAXD ZBTB32 NTPCR MTIF2 UBXN2A RILPL2 RIOK1 GCLC SH3BP1 FSTL3 OSCAR KMT5A PAN3 BARD1 LAMTOR2 PSMB9 TRMT11 GNL3L OAZ1 GNG5
NRXN2 MOB3B SLC35A5 NFKB1 CYS1 AKAP7 FKBP2 ZNF141 TMEM184C IFT70B KCNG3 TELO2 FBXO48 PNPLA7 BLK EI24 ATP6V0C BCL3 ALMS1 ALKBH1 PPP2R5A SIRT4 MTMR14 TMEM140 CLASP2
SNRPC TRIR RELL2 SUMO3 HNRNPUL2 DMTN RNF38 RAB1A PLA2G15 ETHE1 ZFYVE16 ARMC6 MGAT1 UBR1 METTL4 FLYWCH2 PABPC1L TANGO6 LAMTOR1 ELN MPDU1 WWP2 TAF6L CIMIP5 VAC14
TMT1B PSMB2 RCSD1 HNRNPLL RSPH3 COBLL1 ZDHHC24 LARP1 GREB1 PLAU ZNF234 CCZ1 NRG4 SCO2 MFAP1 RIC8A PPP6R2 CHD1 KLHL20 ZFP62 MTO1 LRGUK ZNF554 PCNX1 PCDHB13
ARID3A GDPD1 OSTC HIGD1A NR4A1 NRL HS1BP3 TRAJ52 WNT7B FSIP2 RBX1 CHMP5 KCNC4 SREBF1 SEC22B ILKAP PIEZO1 JOSD2 SFTPA2 SYNE1 FBXO7 GLTP LYSMD4 SAP130 NOP56
TAF11 IGHM NRP2 FXR2 UPF2 OTX1 RNF216 DIS3L2 CTNND1 RAD18 INVS TMEM38A ZFP3 EXO1 KIAA1143 ACO2 PHF19 GPBAR1 MAVS RBM6 DLG4 LMNA SUGP2 NSMCE1 VPS35L
KCNT1 VXN MYBBP1A TLL2 GATAD1 CLSTN2 MCM3 PYM1 TMED7 ENOPH1 FAM117A ZNF34 DORIP1 LATS1 ADAT2 DFFA KIAA0513 NAB1 FCRL6 AGBL5 NCOA1 ATXN3 ABRACL HDGF INSM2
BLOC1S1 CHD7 TTF2 RGS14 TFAP2C CSPP1 CCDC157 NUP62 SPCS2 LIMK1 RSPH6A FOXA1 PDZK1IP1 TMEM106A TERT CCDC121 ENGASE STARD6 ATG4B CRAMP1 RPL41 CBY2 MRPL11 GDF15 NRXN3
UPK3BL1 KLHDC9 BMPR2 TRPT1 PFDN1 C16orf46 CTNNA1 FHIT LIN52 ANKIB1 FBXW8 CFL1 C3orf38 WDR37 ATRN DDX31 MAB21L3 BCAP31 TRAPPC12 SP140 CEP192 TMCO6 RPGR PSMA3 MS4A7
RBL1 IQCE PARVB CSTA RRP8 S1PR1 ZSCAN29 ATF6 ACTR1A VPS52 DCAF8 ETF1 OSBPL3 RFK BNIP1 G6PD UBXN1 BLVRB EIF2B3 GTPBP6 ELOA2 ARGLU1 WHRN CENPO DAPK3
FBXO38 BSN LAPTM4A TRAPPC5 DCTD EEF1G PPM1J ELP1 MISFA MAZ IGF2BP3 BFSP1 IRF2BP2 CCDC150 SNRK PPP2R5D QKI CUEDC2 FCMR FBXO17 TNNT3 CFAP46 RPL34 GTF2A1 ISG15
GRIK4 HNRNPDL DGKH TUT4 SAAL1 PDSS1 NRIP1 PPP4R3A PHF7 FOXP4 POLR3E SDHAF4 TRAPPC9 HIP1 C12orf42 YARS1 DPP8 ING1 PBRM1 SLC15A4 HEMK2 CCR10 PSENEN PNRC2 THOC5
CHAC2 KMT2B SLC17A7 C5orf15 USP34 BCL2L2 JAG2 ACP6 CCL20 IL5 CHMP4B TMBIM1 H1-10 DVL1 RPL9 FHIP1B KAT7 PPP6C TRAPPC3 SEC11C HSPA8 KANTR MRPS9 RABGGTB LHB
RHEB BLTP1 ACKR2 GPLD1 CNPY2 CREG1 TRMT44 RNF166 GCNT1 LRRC8B SPTBN4 ATXN2 NPDC1 MARK4 SFPQ CNNM4 LIPT1 RAB3D TTC4 PRKCSH ACVR1C TBK1 RNF7 MPHOSPH6 NTHL1
PKN1 ACAD11 ERCC1 SCMH1 ZNF346 ITFG2 WDR20 ZBBX DNER CBY1 MRPL52 WDR73 NSUN2 ATOX1 CEP19 AP4E1 MPST S100A13 SLC9A6 HSF4 SLC30A1 CCNG2 ZNF212 RGL1 NOG
ZHX2 WDR55 SLC33A2 MPC1 CDK7 CALCOCO1 FBXO43 ZC3H12A ZNF517 AARSD1 RBM23 PAFAH1B2 ZNF774 MAML2 CLTB COPA PSMC2 TMED1 ICAM2 C1orf54 HGH1 DNAJB6 SLC29A2 TNFRSF10C MGAT4A
F2R ZC3H18 ASMTL STAU1 LY9 RSAD2 PDE2A SPN MYH9 MMRN2 TTC21B RBIS C1orf105 ADGRD1 SPAG8 CSRNP2 NLGN1 LRP6 NPAS1 IRF8 SUZ12 PI4KA DAGLA PHACTR1 TAF1
GNB5 NCR2 ANKRD2 TFR2 ZNF571 COPZ1 ZNF398 GPR174 DPYSL2 SYMPK ADAMTS10 KMT5B MYH10 C1QTNF1 TRAV5 RXRB TREM1 CT45A10 CDC7 C7orf25 PTEN KLHL12 TIGD6 SLC49A4 MEIS2
